Gene set: KDM5B (part 2 of 4)
Species: Homo sapiens
Database: Harmonizome dataset ENCODE Transcription Factor Targets
Description: lysine (K)-specific demethylase 5B.  (NCBI Entrez Gene Database, 10765)
Link: http://www.ncbi.nlm.nih.gov/gene/10765
Set type: transcription factor
Association: target gene-transcription factor associations by binding of transcription factor near transcription start site of gene
Measurement: transcription factor DNA-binding by ChIP-seq

Genes, continued:
KDM3A LAMB3 B3GNT1 FAT4 RPN1 BLOC1S1 ARTN RPP25 GUCA2A LRRC59 KCNJ2 SELENOW LEKR1 KNDC1 MPV17L2 NOP58 GAPDH GSTM3 MED24 VPS26C CDK12 MIA3 CCDC80 NT5M RIMOC1
NANS MIR3675 GPR146 LRCH1 DLD CNPY3 B3GNT4 MTERF3 EXT1 HES1 MEGF10 MPZL3 CHADL CEP170B BLOC1S6 CYP3A5 MGRN1 MT1G FEZ2 PVT1 PRRG3 SEPSECS DPEP2 FAM110A PRR13
GABRG1 MIR3677 ARMC1 LHFPL6 DDIAS BMS1P4 NADK2 CT62 GPX6 OSBPL8 PLIN2 CD70 LRRC38 DNAH11 MYBL1 RBPJ NAPEPLD NINJ1 BTD HEXIM1 GHRLOS SAGE1 CROT GTF2H3 HECTD2
ITPRIPL2 CACTIN-AS1 KLHDC9 MFSD8 CCDC121 MTMR4 LOC100288181 MSL1 NOL4 MTRR LIN52 NQO1 PDE7A CAPNS1 P4HTM RPS23 GPKOW ARFGEF3 GPR108 RRP7A BACE1 DBF4B NBEAL1 IRAG1 ARHGEF17
OPLAH CD83 MIR889 MIR660 F11R NDUFA6 MAP2K5 ISG20L2 RUNX1T1 CYB561A3 CREBL2 MESP2 CIPC ATP6V1E1 DNAJC5G ATP1A2 MIR518A2 LRRFIP2 SAMD4A ECD FBN2 NECTIN3 DGKD ATP8B3 RPS29
DPH3 CCDC68 RAPGEF6 CERS2 RBP2 BSDC1 CCDC27 RMND5A MIRLET7F1 LRRC14B PIGU OR2A12 ABCD2 CDKL2 MRPL10 MIR4514 FPGT-TNNI3K RAD23B HBQ1 CFAP210 MIR563 PNP KCNN2 OSGEPL1 CEP57
C1RL RAB4B-EGLN2 MME MGME1 BTRC ACP5 GLS NUP210 LOC100131635 LRRCC1 MIR4769 RASAL1 MIR1231 KCNK13 CCR5 P3H2 MIR618 ANKRD18B KCNK1 RRP9 KIN C22orf23 KPNA3 MKLN1 DUSP14
KIF27 NQO2 CLDN4 PAQR5 CCNO CDK11A ARAP1 CEP97 PRSS50 NME2 RBBP9 MOB3C MIR1260B LAS1L LOC284648 MAPK11 OR6P1 HELQ CD58 MIS18BP1 GZMM RAB20 RPL12 BARHL2 LOC653486
GUCY1A2 CBR3 PIGK PDXDC1 PCMTD1 MCRIP1 MAPRE2 ITIH1 CCDC137 APLP1 LYRM9 KCTD8 PDHA1 ANKRD13A ACCS PLAC4 NAT1 FERMT1 KIAA0319 NAA30 GPATCH2L DNAJC17 LOC554206 DUSP3 ETV1
JAM2 DYRK2 LINC00324 HNRNPH3 LRRC49 FAM168A NDUFA10 PLP1 BIN1 PRXL2A COLQ NEIL3 CHD9 PITPNM1 RNASEH1 CENPQ RPGRIP1L PRRT4 RSU1 ERLIN2 BPGM MTRFR MRFAP1L1 PLD1 COQ8A
GH1 INPP5F CCDC124 MLYCD CISH CENPH NSUN7 FNDC3B CIITA PSMB8 NDUFB2 MBOAT2 CLDND2 HPGD FCHSD1 DLEU2 CFAP418 CDON CDRT15P3 MACROD1 DEF6 MRPL30 ANKRD37 OVGP1 SHFL
LOC440461 C1QBP FBP2 BRPF3 DOK2 RCE1 ENY2 MYO18B CFP MED4 CEP112 BDNF-AS CLP1 JPH3 CIDEC ESPNL CLK1 EIF5A MIR4318 NFKB1 DAB1 CIMAP3 PIP5K1C INHA HSD3B7
ARAP3 RPL5 LNPEP KBTBD2 MIR548J EPS8L3 COX15 FAM234A BCAR1 ANKRD19P PURG MIRLET7B RAB3IP MIR3942 RGL3 HNRNPU FAM138E CABIN1 SEMA3G MAPKAP1 GANAB RPP38 LMBR1L RMC1 AXDND1
ELAVL3 SCNN1A LINC01600 HGS FIZ1 DCBLD2 RIF1 GRPEL2 EAF2 KIAA1217 LRCH4 PHYHIP CPNE5 DCAF4 CENPF CNKSR1 MIR600 COPS5 GBE1 MAP2K2 LDLRAD3 HOMER2 GAB1 BMPR2 SKIDA1
CD72 KLHL12 MGC12916 MIR4420 LMCD1 ETFA MIXL1 HSPA13 RPSA ALG9 NEU3 CLUH HLTF FAM117A HS3ST3B1 CERKL NUDT5 CHMP4A CLPTM1 IL1R1 HAPLN2 EDN3 PUM3 RHBG MFSD11
NRBP1 PKDCC ERN1 L2HGDH SGK2 ANKH TAFA3 NOP10 PGAM2 DCAF12 PER1 DBIL5P2 ERBB2 PTGS2 NFU1 CLCNKB LINC00052 MPPE1 OOEP GSPT1 SAR1A FBXL19 L1CAM DCAF13 RAMAC
ADAM17 MPL MIR3614 LCE3D ITGB7 GPR137B AIP EXOC6 OCIAD1 SHMT1 COA4 IQCC CLCNKA RMP64 CAPN7 QDPR DPYSL3 SESTD1 NHSL3 OTOF RNASEL DEPTOR KRT35 GOT1 ERICH1
EDN2 POLK NUMBL EIF4E1B RNF43 PTGFRN B4GALT2 GLOD4 KRTAP12-1 ARF5 MRPL24 MFAP3L CITED1 MRPS9 DUS4L ASCC1 PRPH DDX18 COL5A1 DHRS1 CABP7 LOC643387 SH2D6 NNMT FBXL17
PRR19 PYY2 LMOD1 ATP2B3 REXO4 LCAT HSD17B7P2 KLHL42 CLNS1A CDV3 MIR4256 RHBDD1 LRPPRC RASSF4 HOXB9 AGK NUFIP1 CALB1 LOC100507424 MRPS15 COPS7A GPN3 RABIF HINT1 CCDC102B
CALN1 RIMS4 GRID2 PIKFYVE MMADHC IVL COPS4 RNF214 FBXL13 FGF18 MIR3911 ANXA1 FAM114A1 PLP2 DAB2 DLST CLCN5 COX14 MLX GPRASP2 ABCA2 NEURL3 ASAP2 MIR4690 CMC1
HOXD9 NPHP3-ACAD11 NAP1L4 SEC11A OSTF1 B3GAT1 NR2C2 MRPS11 OGDHL NCOR2 ADAMTS6 SELENOF FIGNL1 ISCU NXPE3 MIR4666A MIR3651 DAZAP2 EFR3A ORAI2 PIAS3 MIR4737 AP1M2 CCDC157 RNF41
NUDCD2 DCLK3 SCN3B NDUFA2 PCNT CTSA ELK1 HHEX CCDC9B POLE LINC00520 SAMD14 CLEC3B EP400P1 MRPS26 PLBD1 LNX1 MALSU1 MPP3 FSBP DAG1 C12orf60 C15orf61 PDPN HERPUD1
RPL7A FOXM1 ARCN1 LIG4 MAD2L2 KLF15 PDF NRG2 ATP6V0D1 CPSF2 HIVEP1 C1orf53 SLC10A1 HERC4 OBP2A FBXO33 GPATCH3 S100A11 CAV2 MIR501 ADAM15 CDC42SE1 CPSF4 BPNT2 GPR160
NAGLU PRKAR1B FITM1 FLJ44511 CXCL1 FOSL2 RRAS PIK3R4 LINC00479 FMNL3 CCNB1IP1 MIR1289-2 NOVA1 DAPK1 MRPL27 CAPN11 GSTZ1 L3MBTL3 EEF1DP3 GORAB RPS28 LRP3 POLRMT DNAJB9 H3P6
ROCK1 MIR127 MIR4449 PDPK1 H2BC8 LASP1 LARGE1 RGS17 PDLIM3 NET1 CDK10 CENPW FBXL22 PRMT2IP SCARNA17 OR10T2 GPX7 AMFR MTRF1 FBXO28 ARHGAP21 NME3 BTBD7 ARPC5L RPL27A
GNGT2 COL8A2 LOC100506178 MED20 MIR200C LRRC75B C10orf53 MAPK3 ABHD13 PRRT3 PPP1CA AKAP8L MAGEL2 ABRA DCTN5 NEK9 IL10 GPBP1L1 KLF14 MAST1 ACOX3 LRP2BP LRRN4 DNAJC6 SH3BGR
NAGS CDH12 HIP1R AGO1 H4C11 C3AR1 INTS12 KDM4B IFT57 ADAMTS5 PLTP MIR4262 HOXC4 CA3 PCDH12 EXOC3 POLR1A HOXA13 PLEKHB2 CSNK2A1 C11orf42 AMPD2 MIR762 FKBP1B CDKL4
RLN3 CDC20B DBNDD2 DTD2 GPN1 DLX1 FAM78B BCAT1 PHLDB1 LOC100129316 MRPS16 MYO1C MIR4750 KATNBL1 PPME1 RBM20 MIRLET7I FGF1 RNF208 LYST PRDM13 GPD1L ALOX12 BTNL9 RASA3
FAXDC2 NCS1 AGFG2 NDUFC1 ELP3 DUSP6 SH2D7 CCN1 AP2A2 CAPN9 H4C9 EXD2 RIOK2 DDX12P RALGPS1 RUFY3 KLF2 MAPK8 SALL2 ELL CXXC1 GZMK ANKRD6 ARMH3 RASD2
MIR4313 CDK16 DDAH2 DNAJC4 ADGRD2 CCDC40 FARS2 RNF2 MYLK3 DSC2 PMEPA1 ACBD4 SHROOM2 OR8S1 FAM177A1 ECM1 HSF5 CAGE1 PIGL TEKTIP1 ANKRD27 SCGB3A1 KIFBP LSM5 NPHP3
PTHLH SELPLG ENTPD4 PCTP HLA-H APOBR CLMN GTF3C3 OSBP2 MOV10 LINC03124 PSMD9 AKAP5 PIGS CETN3 SACK1H FZD8 CEP85L FUCA1 RPL28 FLJ42351 CDC7 CLCN7 IQCJ-SCHIP1 DENND10
CNNM2 MIR450A1 METTL1 LOC100192426 CTDNEP1 EMBP1 CAMKV LOC646862 MIR4638 HEMK1 FDXR PTPRS KRABD4 ATF3 PNRC2 FBXL6 HECW2 AGO3 PSMG3 MIR4664 FXYD6 ABLIM3 POLE4 GNPTAB ACAD9
ACTR3C BBS7 CSNK1E ACTR5 RNF169 NFKBIA LOC100507351 NSRP1 LHX4 LMAN2L FOXD1 SH2D4B LPCAT3 GON7 ABI3 ELMOD3 C8orf44 AK5 NUDT4 PMF1-BGLAP MARCHF4 MIR192 IQCH EPOR LMX1B
DCAF8 MAP3K9 HOXB5 CAVIN3 CHRNB4 ALDH1B1 PEX19 DOCK6 HOXD4 HDAC7 LRRC58 CRIP2 GNG8 COX11 SKP1 MIR4309 EFCAB14 CLINT1 ARFIP2 LOC441601 DHRS4L2 ANXA11 PCOLCE2 APLF DUSP10
PHTF1 ESRP1 COLGALT1 DGUOK OTUD7B PLPPR2 LOC285484 PHF13 LMNA DHX30 GFPT2 P2RY11 MECOM PPP1R3G UTP4 IL12B CA6 CIMIP2C NSD1 CCNF DYNLRB2 SEC24A PRSS41 AQP1 PLEKHA8
MAP2K6 ADM5 CRB2 FUT1 CAND1 PFDN4 ITGB3BP MIR196A2 GRIK3 IRF2 SETD3 MIR4254 IMPA2 RMI2 MSI2 MAST4 PEBP1 KIAA1549 PKP3 ASF1B IL11RA KIF4A ARHGAP22 SFXN3 NPTXR
GRIK2 NSUN3 OXCT1 DMAP1 LYNX1 RAB3GAP2 PLOD1 ARL15 RGL1 BST2 DNAJC11 MMS22L HTT KEAP1 RPS15A ABHD14A-ACY1 FCHSD2 PTPRZ1 CRLF3 EIF3B METTL14 BTK MOXD2P PARP6 PDZD4
PCGF2 MRE11 EED CHCHD2 FGFR1 BBS2 OSTC MORF4L1 USF3 CD244 MIR3157 ROM1 CRIPT IRF2BP2 DPF1 CEP55 DOCK3 MORF4L2 CHKB MGAT4A RHAG MESP1 CPD BOLA3 HOXC6
GPS2 DCAKD MAST2 EXOSC6 PDXK NDUFV3 PCMT1 GDPD2 CIBAR2 ARMC10 OR5T3 RHOBTB2 COL4A2 HEATR1 RCL1 CREB3L1 BOLA3-DT SFI1 CAMLG CNOT10 MRM3 MMD SAMD5 CRYZ IFI30
BHLHE41 FSAF1 KBTBD7 PAAF1 CIMIP6 INTS2 DERL2 BCL7A CNDP2 LMAN2 CCNL1 OR10G8 MTX1 ENTPD6 PHF11 GREP1 ISY1-RAB43 PKNOX2 PSENEN LINC00029 FDPS PAK4 ASXL3 CASC15 RHOD
D2HGDH SCGB1D4 SERPINA5 DIRAS1 MIR4706 NCKIPSD HSPB7 DYNC2H1 PRDX5 DLEU1 DHCR7 DDX52 HNF1B PGAM1 GIMAP6 LINC00244 DNPH1 ADAMTS10 PGM2 CFDP1 FADS3 HMGXB4 DEFB124 LOC399815 KLHDC1
BUB1 SH3RF1 SLC15A3 RPF2 GTF2H2C_2 RAB2B FAM66C ETNPPL DKFZP434J0226 HDHD3 ANK3 MIR4713 LRRC10B FANCL BLMH CNTNAP1 PRR25 CARS2 CEP104 ARRB2 EEFSEC ERBIN IGDCC4 BCL2L11 C19orf44
MIR493 LIN37 EIF3J IFNGR1 RPAP2 ADGRL2 PODXL2 RSL1D1 DUSP18 INPP5E CNIH4 MTG1 SGSM2 RTN4IP1 PGRMC1 IYD LOC339568 MIR181A2HG HOTAIRM1 PAX6 ATG16L2 MIR3199-2 DARS1 MSRB2 MIR3684
TRMT9B FXYD3 ARMC9 ECE2 PRDM7 AOC3 HECTD4 FAM216A KCNJ10 METTL25B GATA5 KRTAP5-3 RTCB MIR1915 SIK1 SLC16A14 MIR4470 DNAJC1 DPM1 PSMG4 ING3 GFI1 COX10 MMACHC H3C7
CIP2A RPP38-DT KLF11 LOC100128593 MIR4733 CXCL3 DCAF7 PRKAR2B TMEM267 NEURL2 RAB3D ABRAXAS1 GMPS CCDC126 RAD9A NSDHL MIR369 CCND3 S100A3 APCDD1L HFM1 LOC100130705 SHOX LRRC56 ANKRD50
ATG4A RSAD2 NFRKB ABCC5 MACROH2A1 CSTF3 MBD2 APPL2 RAMP1 DIS3L HARBI1 FSTL3 SCRN1 POC5 DEPDC5 SENP3 FGL2 RAB42 COBL MS4A3 CCNA2 IQGAP3 CCDC175 PRDX3 LOC286189
PPP1R14C MIR657 RNF7 KANK2 MIR623 NKX1-2 FBXL9P KPNA2 HTR7P1 SCG5 CDK5RAP1 LINC00273 SEH1L FAF1 HCST ANKHD1-EIF4EBP3 HSPA1L PTRHD1 PTMS IFI27L2 LOC100289230 NEK6 PROCA1 TOP6BL PON3
NCK1 DCTN1 N4BP1 CPNE7 CEP44 PPP2R3A EFNA5 SCFD2 ABHD15 ANKRD9 H2BC9 IL24 DDB1 FAM89B GPR35 NANOS1 B3GNT2 INPP5A GTF2E1 NAP1L5 CHMP1A CSNK1A1 BORCS8 DBF4 NRIP3
ABHD12 PAQR3 PDE5A SIPA1L3 CFAP263 ATAD5 ERC1 ADCY8 IST1 SDHA FHIP1A KICS2 SLC66A3 PHF2P1 BOD1L1 HS1BP3 FNIP2 IGIP EIF2D DHRS4-AS1 MIR4684 NFE2L3 PECAM1 RHOQ ANKRD11
APAF1 MIR1249 PRKAR2A H2AC25 DENND6B PLD3 AASS CCT8 PMM1 COL4A6 ZNG1C EMC2 PMPCB CAB39 MIR3917 FFAR2 FAM229B LONP2 LOC645513 BAP1 SKA1 LIG1 ACADVL RPS19 EPHA7
PPP1R8 AP5S1 SECISBP2 COG4 CIRSR NUP155 RBM27 LOC100505715 PIR-FIGF ALS2CL ATG2A MRPL43 MIR614 IFT43 RANBP9 LOC339529 MIR375 CRABP1 ACOT7 MIR141 CPNE3 RAB29 ABHD6 KHDRBS3 SLC18A2
AKR1C1 MGC15885 PTGER4 FGD2 LINC00467 ATP6AP2 CRKL MNAT1 SART3 GK MIR3150B PELI1 CHSY3 EIF4E3 ARFGAP1 RNF186 DCP2 LOC100132146 CNRIP1 MIR639 ERCC6 HSD11B1L RPAP3 C19orf53 PCDHGA1
SH3RF3 PRDM12 LOC646762 ELF3 RAB5IF CDK17 ACAD8 KRAS CHSY1 H2BC15 KIDINS220 METRNL FOXS1 IGSF21 GIPC3 MGA HSD17B12 NOP2 PAIP2 NDEL1 MIR22 BUD13 NDUFA11 ATP1A1 AMZ2P1
FUOM RAP2B SLC75A1 MNS1 MT2A MRPS5 KLHL22 PNMA1 ORC4 NT5DC2 CLCN3 GPR78 SERINC1 FERMT3 GPR161 SAMD12-AS1 MYCBP2 FEM1A DIO1 CCPG1 ITPR2 PPP2R3C MC5R FANCD2OS EMC4
SERPINI1 LOC145474 SDHAF2 PTGR1 RAB9B FHOD1 FYN MZT2A FABP3 KRT71 BAG4 GAR1 CD164 CLDN5 GFOD1 FEM1C ATP5F1E INTS7 SFR1 MIR1304 DBNDD1 RFC2 ATP1A3 MYOZ1 GRIK1
IQUB LAMTOR5 ALPG CHM PCDH7 LOC100132352 PERP PINX1 FLJ36777 RPH3A SIRT4 SLC19A2 MED13 RALA CISD3 MAPK8IP1 NSMCE4A GARS1 GPAT3 NPRL3 DAPK3 GTF2E2 DDX31 CCER1 BACH1
PRPF4 SHOC2 PRCD DENR ANKEF1 KLHL5 CTPS2 GRHL1 PCED1A CRACR2A GPR152 NOTCH1 ESAM MIR1182 CCNJL CYS1 CIB2 BCL11A DSCR4 PEX5 DPH5 AK1 DIAPH3 MRTFB MYO1A
METTL2A RRAGD AGPAT3 MRAS CYP24A1 MRI1 MIR500B DNAJC25 GPR137 CLK3 DCANP1 EIF2AK3 LRR1 EOLA1 MIR202 GZF1 ARMCX6 KDSR SPEM2 GAREM2 PEX39 EML6 CNBP PIF1 IL37
ELP2 DDX51 FAM107A NPW OR2A25 PMPCA NNAT KIAA0232 CENPK FAT1 RSF1 BTBD10 CRTAP NAPA FUNDC1 LOC100652770 MIR4479 SLC10A7 MET NIPA2 EFNA2 PRSS8 ROR1 CREM LINC02817
CRK RLIM SHB BIRC7 RGS2 RBM17 GPI BEND7 MTR CDCA2 OR8B8 C2orf42 GK5 RBM33 CD82 KCNN1 MRPL50 KDM6B RDH14 NICN1 NIP7 BMP4 DLG5 C5AR2 CATSPERT
CLUHP3 NFKBID BAG5 COG1 PYCARD FLVCR2 OMA1 CDKL1 RNPEP CETN2 S100A16 RTL6 SF3B5 IL10RA BIRC2 IGFLR1 LOC113230 PLEKHG1 KCNE3 LOC284632 GPHRB MFHAS1 GFM2 PPIE RASSF6
RPL32P3 RPUSD2 LOC100289511 NES GNPNAT1 MIR4519 MIR3131 XTBD1 ADA RTL8A ENO3 MT1B C3orf18 LOC645434 PYGO1 GPD1 CCNYL1 KCNK5 GPR180 RNF114 C1RL-AS1 ADAM33 GCLM APOOL CHN1
C11orf96 ALKBH1 LOC100133091 MICOS10 MARK3 RAB5B IZUMO1 PRRG1 MSL2 RNU6ATAC MIR3188 RNF183 MYH9 DNAJB14 COPA LINC00482 NSFL1C PKD2L2 MIR1246 CGGBP1 SHANK3 RNF32-DT CLEC2B MAGEA12 CTR9
ANAPC5 GTF2A1 LPIN2 OR6S1 PTGDS CSPP1 MIR10B GON4L DYNC1LI2 ALDH6A1 SDCCAG8 EDEM3 SGSM1 SCARNA16 BNIP1 KRTDAP APOL2 NMNAT3 MACF1 LOC339807 FAM53B OSTM1 MIR27B LONRF1 OBP2B
HJV NKAPP1 SACK1G KCNAB2 COA7 CYP51A1 RPUSD4 CORIN ISCA1 ISG15 CCDC88C NEURL1 NLGN3 NUP54 HUS1 ACTL6A CLDN25 GPR176 FAM218A EXOSC8 HIPK3 BTN3A3 ADTRP PIGC CAPRIN1
LOC100506368 PCDHB1 COX18 SACK1D ATP5MF-PTCD1 FAM53C KCP CXCL14 NPC1L1 LGALS3BP AP5Z1 NEBL DNAJB11 LOC647323 ATOSA FBXW9 IFT52 MIR4767 MIR3189 CCT8L2 CTAGE1 SERPINB1 EML4 EPG5 NMNAT1
IRAK2 CYBA ING4 PRAG1 POLD4 SAYSD1 KCNC1 NCLN HPS1 SEC22C INKA1 MIR429 MIR4686 DMAC2L PSMC4 RPL7L1 EXOC3L4 IL6R GAS2L3 DDX6 NRIP1 PSMD2 PPP2R5D LOC286359 NUDT21
SIK3 LMF2 LTF NDUFS7 DNAJB6 HMGB1 NME6 MAGI3 MIR129-2 MBLAC2 MMP15 ABRACL POLR2F CHST14 RINL CARD10 MGAT3 PBDC1 RNF32 NUDT7 RCAN2 CCDC85B PIANP BRMS1 KSR1
CYP17A1 S100A8 EIF3K GATAD2A CELF6 CIB4 GTF2IRD2 NABP2 SCFD1 DENND5B APLN PPP2R2A RAB9A ERVK13-1 SETD6 PEX11G EPCAM LRATD1 FCAMR CAMK1D FPR3 RRP36 RARS2 KRTAP10-7 REV1
FAM13A CZIB KLHL24 DEDD LSM6 ALKBH7 DCTN4 RBMXL3 DKK3 PPM1B KCNH6 MGC16142 MIR589 DOK3 LSM7 ANO9 PSMA4 ELP1 CORO2A FOXL2NB HAMP CERT1 MAP1LC3B RBP5 CHST3
GNA13 DDX60L LILRP2 NOD2 LRRC74A FAM194C CCDC74A IL6 CENPN NPTN APEX2 COA3 DSCR9 CNNM1 HELT EIF3G PATL2 CACNA1H CD19 HECA ADRB1 PHAX ADD2 CAPG KLC3
JRKL CCM2L PKIG SIGLEC12 MIR1827 DTYMK CUL1 BAGE2 CLEC16A JAK2 SCAMP4 EID2 MGAT5B LINC00487 HINFP SAP130 MEMO1 SCAP MRPL58 PLCL1 SIPA1 GALR3 NKAIN4 IKBIP GALC
MIR4741 FSIP1 ESPN P2RX7 FLJ33534 CIART RIBC1 CNR1 CYB5B ABI1 BBS9 PLXNB2 CADPS PRKAB2 RNF146 AKTIP MCM7 CDKN2A LRRC8B DLX2 BSPRY SIDT1 EIF1AD LINC00473 PPP3CA
RCAN3 PGBD1 NAALAD2 PLLP NID1 ARID3C MIS18A DUSP9 CHKA ANXA2 ACTR10 IGSF9 HECTD3 NOTUM CENATAC NIPSNAP3B CLPSL1 CREBZF QRFPR PCGF3 GAS5 HNRNPH2 NAPB ADAM8 LOC284865
MCF2L2 NMUR1 ALKBH4 CDH17 MIR3200 KEL COX6B1 PHYH SCYL2 RAB11FIP4 RWDD1 LINC00852 PPID ODC1 RASSF2 CHAMP1 ENDOU B4GALT1 GAS2L1 GRM7 HSD17B10 FLVCR1 ESF1 ITGA10 DHRS11
IL32 KLF3 MOBP EPCIP-AS1 NOL3 ECPAS PLBD2 DGCR6L ATP5PD CRYBB2P1 PAFAH2 HMBOX1 ARL6IP6 POU3F2 CBS ENPP3 HDAC11 H1-10-AS1 GLTP UQCC6 ASB1 PELP1 HIBCH LRFN3 DRC7
ARHGEF18 REEP5 LHX3 APOA2 BLVRA DIP2B PSMB2 MIR129-1 DDHD1 CDC6 MRPL3 SEMA3C PTGR2 JPX MIR4707 RMDN1 CREB1 LARS1 GAS2L2 KRT78 GEMIN5 BIRC6 LINS1 EMC9 MSX1
MAD1L1 LMO1 ASB10 CDKL5 MLXIPL NUB1 MIR3928 CGRRF1 NLGN4Y MUCL1 EXOSC9 LYSMD4 BUB3 RIC3 CARINH SINHCAF CPA4 MSH4 CLEC4F POU2F3 NFXL1 GIT1 LONRF3 KDELR3 ELOVL5
NPAT PPP4R2 RIN3 ERCC6L2 NPHP1 GNAQ FCSK GRPEL1 HSD52 PLEKHF2 AIF1L AHCYL1 KLF13 GINS3 GJA4 LIG3 CYP27A1 OAZ2 CAMSAP1 TASOR2 EIF3E AP1AR KIAA1191 LHX8 C11orf71
RAP1GAP GBX1 ATP5MC3 C20orf144 MED8 CASP8 BMP8B ARID4A MOGAT3 KCNH1 RPL39L CCAR1 POFUT4 CMTM1 CASP10 PNN PIAS1 SCCPDH NDRG4 PM20D1 DIS3L2 CERS4 FAM168B CNNM3 CETN1
KARS1 PTBP3 MIR346 RUSC2 CEMP1 RHOBTB3 GEMIN8 FLT3LG MPHOSPH6 FN3K KLHL40 MORN4 H1-4 DBT CMTM4 CHP2 NPPA MDP1 SLC12A9 ACO2 SEC14L1 CLGN REEP6 RPS7 MYLK
KRI1 SHPRH ALS2 HDAC9 HOMER3 PATL1 DDRGK1 MFRP MRPL19 LOC81691 MFN1 NFYC NME1-NME2 ANAPC10 KANSL2 OR2A5 MUL1 MAGT1 MIR4515 CFAP36 CCDC169-SOHLH2 GSTCD EXOSC7 DPH1 LYSMD1
AADACL4 RBM12B SBDSP1 LEPROTL1 ITGA2 NUCLEOLIN HMGCS1 GPSM2 FRMPD4 SDCBP2 AMELX IGF2BP1 GMEB1 POLR1B MIR191 CALML6 MYD88 COA5 RNASEH2A SETX KCNK12 ERICH5 POGK EI24 RAB10
MIR1205 PTPRM LACRT LINC00221 ACADM PRKCI MIR943 C5orf24 PPFIA1 RNF31 EFHD1 DNAJC10 COLEC11 LRIG1 LOC100128164 MED17 LAMP1 FAM120B COQ4 PAX6-AS1 NAA20 GTF2F1 PPP4R4 CPSF3 ATP11B
DPY19L4 AP3M2 CHST8 NR1I3 AKAP11 ASCC3 NMU FBXO48 FBLN1 DCC DNAJB2 CWC25 ARSJ SYNE3 CLPX CCDC160 PGM3 FAM131A ARL5A MTMR7 H19 LOC728323 ADCK2 LIMS2 PPP2R5B
RMI1 PRPF8 PHKG2 KIF2C DNAJB12 CD6 IFT74 CARD9 ACR LDHA HMGCS2 BTBD9 PHOSPHO1 GRID2IP HADHA KIAA0825 MRPL51 ESPL1 SLC13A2 LMNB1 RNF38 MIR3175 FBH1 KIT ING1
RAB18 MIR4291 SCARNA13 GPR37 HNMT PPP2R1A LINGO3 LIN7C MAB21L2 RBCK1 HNRNPF DHRSX EMX1 MIR3646 HCG11 IL18 LOC644656 ATAD3A POLR2J4 ARL4C SCN9A MON1A MED11 MYPOP DOLPP1
LAMB1 MIR4469 CD68 RPL11 INPPL1 RIOK3 ATR ATP1A1-AS1 PPM1J GRM4 HEXA-AS1 OGN MBD6 SH2D4A NCBP2 CFD LOC256880 LYRM7 SIRAL1 ACER2 PLAC8 LOC729609 IGFBP3 GOLGA4 KHDC1L
KDM2A LOC100505795 RRAGB RPS6KB1 SCN4A LINC00339 GRXCR2 FBP1 LRIT1 MITD1 NUDT16 DDX50 C14orf93 SAXO6 ADD3 KIF21A INPP5D ECHDC3 PPM1D MTFMT HNRNPK MIR3690 MTERF4 C2CD2 PIDD1
LOC100131564 PML FAM86C2P IER5L EPOP PRRX2 GNRHR2 CFAP43 PHLDA1 DCUN1D2 MIR3064 BACH2 DANCR LRRC15 PDCD6 LOC100630918 LOC441242 MAPKAPK5-AS1 PAX2 PAG1 GOLGA3 CCDC86 MTHFS MYBPC2 SERINC4
MIR4683 SIGLEC6 ANK1 P4HA3 LOC729506 F9 EGR1 RPRM RALBP1 IL17RC SERINC5 HACD2 PKN2 PRORSD1P MINDY3 LONP1 CDC42BPA WASHC3 CDC14A IL4 PLCG1 OR14I1 KLHDC7A RHOBTB1 CTSH
ABCC3 MIR3615 MIRLET7A3 ANXA2P3 LRRC23 SLC12A5 ACOT4 JAKMIP1 MROH8 AMER2 BMI1 DIPK2A IQCJ FBXL5 SEC23B SCIN ANGEL2 GCC2 LARS2 COL9A2 CFAP20 CD37 ATP2B2 MECR CDS1
QRICH1 RHOXF1 RNF166 HTRA3 EHD2 DRC8 GHDC KCTD9 NPPC FAM89A MIR3652 DSCR8 H2BC7 MIR136 GGH MORN2 FLJ13224 GLUD2 DDX27 CNBD1 FAM114A2 CLPS PLA2G4E GTSF1 NOLC1
CFAP157 CCDC112 SETD4 GAA NEURL1B CDX2 HCK LINC00239 ARSB PCLAF PRKACB CC2D1B ALKBH6 ANKRD36BP2 LINC00486 CHRAC1 FAM24B OR8G2P MIR451A LHFPL5 PCDH19 KLHL38 KMT2E PRKX PTPRN
IFT81 SDR9C7 PPP1CC ATG3 S100A14 METTL2B CEBPD BBS10 ARHGAP45 DOK4 OR51F1 MOSPD2 PTPN9 LINC01618 ELAC1 EIF4A3 RPL21P28 G6PC3 AK4 GALNT11 CYP27B1 RNASEK-C17orf49 KCTD18 MLF2 IFT20
HMGA2 MIR4691 PCDHAC2 AMIGO1 MIR532 POLR2D PDLIM7 OGG1 OSGEP NR2C1 MATCAP2 CPT2 IGFBP4 HMG20A KIFAP3 SLC16A13 FTO ACSL3 EMC7 CTBS IGF1R LUZP6 DCHS1 RUNDC3A FAM3B
LTAP1 CMSS1 C1orf174 FUS ZBED8L ARIH1 DDB2 NBN IWS1 FAM167A RSKR BRPF1 LOC257396 LENG8 MMP24 MED18 SF3A2 INSYN2B PIGH CDH4 CYP4B1 PLK4 GRINA LRRC8D LILRB4
OXSM HROB MAP4K4 RNF121 EXOC3-AS1 PIGQ ENDOV LOC728730 MTHFD2L MIR1179 OGFR MIR647 MANBAL NUMA1 BTF3 MIR4724 ANAPC7 INVS CTNND1 MMP19 MYNN KLHL29 MCRS1 SIRT5 RBL1
PPAN-P2RY11 CPT1A LOC100507377 CHST4 MEIOB PGLYRP1 GPRIN2 CXCL12 IGSF22 MIR3155A NUDT2 AQP2 AQP9 GLIPR2 HINT2 ANKRD10 CD84 CCNH DISP1 NTN4 LINC01599 MTMR8 DDIT3 KLHL6 PPIL3
HACL1 CSE1L POC1B PPIL4 MAP3K12 GOLM2 ANO8 OR6F1 METTL9 LOC100288842 CLIC6 SLC12A4 LOC100505549 MAP1S RACGAP1 GOLPH3L ENOX1 EIF2B2 FJX1 CEND1 ORMDL2 POLR1C OSCP1 ADHFE1 MROH7
FAM161B AQP3 SASS6 SCAF8 MIR3183 ANXA2R MIR223 CDC5L MYO18A ARRDC2 LEF1 ACOT13 CFAP276 PRR5 FYTTD1 FOXP2 SCO2 MIR4517 HTR1D FKBP9 ANKRD45 BLM BRSK1 DNAJC7 GLIS1
PGAP1 RAD51AP2 ADPRS FAM133B AIMP2 FEV CRH PHF10 GLYCAM1 FIBCD1 MIR4763 ARHGAP8 MIR4649 DNAJA1 BBOF1 AAMP FNTB CCDC43 PNPLA5 MSMO1 HIPK2 EP300 MIR485 RAB32 TOGARAM1
EIF5B ARHGAP5 NARS1 RSRC1 SLC1A1 PSEN1 LARGE2 CIAO1 LOC729970 RP9P MDGA1 PCNAP1 PVR ISY1 PTCHD1 CEP350 GSC2 CASD1 FAM41C GPT CFH RC3H2 FTCD KAAG1 PRDM15
MIR3656 CCDC13 MIR3913-1 METTL18 IFNLR1 OR6Q1 SIAH3 KRTAP11-1 CACNA1I DOCK9 ANKMY2 GABARAPL2 ALAS1 MAP3K7CL RPS17 FUT4 CFAP92 PPP1R14B PTBP2 ELL2 CLCA1 GTF2A2 KMO LRTOMT NADSYN1
PMF1 LOC158435 PDRG1 MIR939 CPT1B EPN1 GUCA1B ISYNA1 LINC00652 SCN8A LOC439994 ASB16 CIRBP ITGA6 MDH1B GCH1 BRME1 RAB11FIP2 MZB1 RRBP1 RARB MAFA BAHD1 ABHD5 FKBP5
FAHD1 ACTN2 ABL2 PLA2G15 BBS4 RAB40B FRRS1 NIBAN3 IRF5 RAC2 PSMD10 LINC02908 ERLEC1 FGGY ARHGEF37 RHPN1-AS1 C18orf54 PIK3CA GNL3 H3C8 DCDC1 SARM1 SETDB1 PMS2P1 NCAPG
PHGDH PA2G4P4 SEC14L3 MUC4 KCTD13 MOAP1 LRRC47 ITGAV BCRP3 MAP3K11 NEUROG3 LMBR1 DICER1-AS1 APOBEC3B MMP21 ARHGEF26 ANGPT4 MYCBP C1orf35 HEATR5B MIR1470 PCBP2 OSBPL2 CAPZA2 MIR4727
GADD45G ASXL2 ADNP2 ECH1 MFAP3 GAPVD1 RASIP1 LOC400927 RBM10 CDK11B LRRC34 GBGT1 ASB13 BASP1-AS1 MAP2K1 LOC202181 PPHLN1 HFE CXADR ACYP1 BPNT1 PUS1 PARD3 RPL36 AFTPH
MEGF11 CKS1B FASTKD1 PIK3R2 COPZ1 CEP41 EP400 NDUFS4 LENEP DENND1A NFKBIL1 ATG4D HYCC1 SENP1 AAK1 GOLGA8A MIR432 LANCL2 ELMOD2 LGMN EEF1AKMT1 LOC100129034 ADGRV1 RIPK3 CHCHD4
CASS4 GMEB2 MIOS CCDC15 CHTOP OVOL2 HSPD1 CMBL KCNK4 MIR5047 HCN4 LEO1 DDX23 CENPA FRG2C FGF20 ENTR1 FKBP1A MTHFD1 INTS8 FKBP14 SIK2 MRPS18A RUFY1 ORMDL1
